Disease: autosomal recessive nonsyndromic hearing loss 103
Species: Homo sapiens
Database: GenCC gene-disease validity submissions
Identifier: MONDO:0014469

Genes (1):
- CLIC5 (CLIC family member 5): limited (autosomal recessive, Ambry Genetics); limited (unknown, Labcorp Genetics (formerly Invitae)) PMID:17021174 PMID:24781754
